microRNA set: GO0009967 positive regulation of signal transduction
Species: Homo sapiens
Database: miEAA, miRWalk GO mature

microRNAs (23):
hsa-let-7b-5p, hsa-let-7d-5p, hsa-miR-1-3p, hsa-miR-124-3p, hsa-miR-132-3p, hsa-miR-16-5p, hsa-miR-181a-5p, hsa-miR-186-5p, hsa-miR-18a-3p, hsa-miR-192-5p, hsa-miR-215-5p, hsa-miR-26b-5p, hsa-miR-30c-5p, hsa-miR-32-5p, hsa-miR-335-5p, hsa-miR-338-3p, hsa-miR-34a-5p, hsa-miR-433-3p, hsa-miR-484, hsa-miR-615-3p, hsa-miR-652-3p, hsa-miR-9-5p, hsa-miR-92a-3p
